# NEURODEVELOPMENTAL DISORDER WITH IMPAIRED LANGUAGE, BEHAVIORAL ABNORMALITIES, AND DYSMORPHIC FACIES

Organism: Rattus norvegicus
Source: Rat Genome Database disease ontology annotations
Evidence codes: ISO sequence orthology

This disease is characterized by global developmental delay, speech delay, variably impaired intellectual development, behavioral abnormalities, and dysmorphic facial features. Brain imaging is usually normal. Additional features include early feeding difficulties, failure to thrive, short stature, mild visual impairment, hypotonia, seizures (particularly febrile), and distal skeletal defects of the hands and feet

Genes annotated directly (1):
- Ubap2l (ubiquitin associated protein 2-like): ISO from OMIM; ISO from ClinVar PMID:25741868

Identifier: DOID:9005697
Synonyms: NEDLBF
Parent terms: is a Facies; is a Neurodevelopmental Disorders
